Organism: Homo sapiens
Source: TFLink, small- and large-scale evidence (part 3 of 5)

Targets, continued:
IQCN, IQGAP1, IQGAP2, IQGAP3, IQSEC1, IQSEC2, IQSEC3, IQUB, IRAG1, IRAG2, IRAK1, IRAK1BP1, IRAK2, IRAK3, IRAK4, IREB2, IRF1, IRF2, IRF2BP1, IRF2BP2, IRF2BPL, IRF3, IRF4, IRF5, IRF6,
IRF7, IRF8, IRF9, IRGC, IRGM, IRGQ, IRS1, IRS2, IRS4, IRX1, IRX2, IRX2-DT, IRX3, IRX4, IRX5, IRX6, ISCA1, ISCA2, ISCU, ISG15, ISG20, ISG20L2, ISL1, ISL2, ISLR,
ISLR2, ISM1, ISM2, ISOC1, ISOC2, IST1, ISX, ISY1, ISYNA1, ITCH, ITFG1, ITFG2, ITGA1, ITGA10, ITGA11, ITGA2, ITGA2B, ITGA3, ITGA4, ITGA5, ITGA6, ITGA7, ITGA8, ITGA9, ITGAD,
ITGAE, ITGAL, ITGAM, ITGAV, ITGAX, ITGB1, ITGB1BP1, ITGB1BP2, ITGB2, ITGB3, ITGB3BP, ITGB4, ITGB5, ITGB6, ITGB7, ITGB8, ITGBL1, ITIH1, ITIH2, ITIH3, ITIH4, ITIH5, ITIH6, ITK, ITLN2,
ITM2A, ITM2B, ITM2C, ITPA, ITPK1, ITPKA, ITPKB, ITPKC, ITPR1, ITPR2, ITPR3, ITPRID1, ITPRID2, ITPRIP, ITPRIPL1, ITPRIPL2, ITSN1, ITSN2, IVD, IVL, IVNS1ABP, IWS1, IYD, IZUMO1, IZUMO1R,
IZUMO2, IZUMO4, JADE1, JADE2, JADE3, JAG1, JAG2, JAGN1, JAK1, JAK2, JAK3, JAKMIP1, JAKMIP2, JAKMIP3, JAM2, JAM3, JAML, JARID2, JAZF1, JCAD, JCHAIN, JDP2, JKAMP, JMJD1C, JMJD4,
JMJD6, JMJD7, JMJD8, JMY, JOSD1, JOSD2, JPH1, JPH2, JPH3, JPH4, JPT1, JPT2, JRK, JRKL, JSRP1, JTB, JUN, JUNB, JUND, JUP, KALRN, KANK1, KANK2, KANK3, KANK4,
KANSL1, KANSL1L, KANSL2, KANSL3, KANTR, KARS1, KASH5, KAT14, KAT2A, KAT2B, KAT5, KAT6A, KAT6B, KAT7, KAT8, KATNA1, KATNAL1, KATNAL2, KATNB1, KATNBL1, KATNIP, KAZALD1, KAZN, KBTBD11, KBTBD12,
KBTBD13, KBTBD2, KBTBD3, KBTBD4, KBTBD6, KBTBD7, KBTBD8, KCMF1, KCNA1, KCNA10, KCNA2, KCNA4, KCNA6, KCNAB1, KCNAB2, KCNAB3, KCNB1, KCNB2, KCNC1, KCNC3, KCNC4, KCND1, KCND2, KCND3, KCNE1,
KCNE2, KCNE3, KCNE4, KCNF1, KCNG1, KCNG2, KCNG3, KCNG4, KCNH1, KCNH2, KCNH3, KCNH4, KCNH5, KCNH6, KCNH7, KCNH8, KCNIP1, KCNIP2, KCNIP3, KCNIP4, KCNJ1, KCNJ10, KCNJ11, KCNJ12, KCNJ14,
KCNJ15, KCNJ16, KCNJ2, KCNJ3, KCNJ5, KCNJ5-AS1, KCNJ6, KCNJ9, KCNK1, KCNK12, KCNK13, KCNK15, KCNK16, KCNK2, KCNK3, KCNK4, KCNK5, KCNK6, KCNK7, KCNK9, KCNMA1, KCNMB1, KCNMB2, KCNMB3, KCNMB4,
KCNN1, KCNN2, KCNN3, KCNN4, KCNQ1, KCNQ2, KCNQ3, KCNQ4, KCNQ5, KCNS1, KCNS2, KCNS3, KCNT1, KCNT2, KCNU1, KCNV1, KCP, KCTD1, KCTD10, KCTD11, KCTD12, KCTD13, KCTD14, KCTD15, KCTD16,
KCTD17, KCTD18, KCTD19, KCTD2, KCTD20, KCTD21, KCTD3, KCTD4, KCTD5, KCTD6, KCTD7, KCTD8, KCTD9, KDELR1, KDELR2, KDELR3, KDF1, KDM1A, KDM1B, KDM2A, KDM2B, KDM3A, KDM3B, KDM4A, KDM4B,
KDM4C, KDM4D, KDM5A, KDM5B, KDM5C, KDM5D, KDM6A, KDM6B, KDM7A, KDM8, KDR, KDSR, KEAP1, KEL, KGD4, KHDC1, KHDC1L, KHDC3L, KHDC4, KHDRBS1, KHDRBS2, KHDRBS3, KHK, KHNYN, KHSRP,
KIAA0040, KIAA0232, KIAA0319, KIAA0319L, KIAA0513, KIAA0586, KIAA0753, KIAA0825, KIAA0930, KIAA1143, KIAA1191, KIAA1210, KIAA1217, KIAA1328, KIAA1549, KIAA1549L, KIAA1586, KIAA1614, KIAA1671, KIAA1755, KIAA1958, KIAA2012, KIAA2013, KICS2, KIDINS220,
KIF11, KIF12, KIF13A, KIF13B, KIF14, KIF15, KIF16B, KIF17, KIF18A, KIF18B, KIF19, KIF1A, KIF1B, KIF1C, KIF20A, KIF20B, KIF21A, KIF21B, KIF22, KIF23, KIF25, KIF26A, KIF26B, KIF27, KIF2A,
KIF2B, KIF2C, KIF3A, KIF3B, KIF3C, KIF4A, KIF4B, KIF5B, KIF5C, KIF6, KIF7, KIF9, KIFAP3, KIFBP, KIFC1, KIFC2, KIFC3, KIN, KIR2DL1, KIR2DL3, KIR2DL4, KIR3DL2, KIR3DX1, KIRREL1, KIRREL2,
KIRREL3, KISS1, KISS1R, KIT, KITLG, KIZ, KL, KLB, KLC1, KLC2, KLC3, KLC4, KLF1, KLF10, KLF11, KLF13, KLF14, KLF15, KLF16, KLF2, KLF3, KLF4, KLF5, KLF6, KLF7,
KLF8, KLF9, KLHDC1, KLHDC10, KLHDC2, KLHDC3, KLHDC4, KLHDC7A, KLHDC8A, KLHDC8B, KLHDC9, KLHL1, KLHL11, KLHL12, KLHL13, KLHL15, KLHL17, KLHL18, KLHL2, KLHL20, KLHL21, KLHL22, KLHL23, KLHL24, KLHL25,
KLHL26, KLHL27, KLHL28, KLHL29, KLHL3, KLHL30, KLHL31, KLHL32, KLHL33, KLHL34, KLHL35, KLHL36, KLHL38, KLHL4, KLHL40, KLHL41, KLHL42, KLHL5, KLHL6, KLHL7, KLHL8, KLHL9, KLK1, KLK10, KLK11,
KLK13, KLK14, KLK15, KLK2, KLK3, KLK4, KLK6, KLK8, KLKB1, KLLN, KLRC1, KLRC2, KLRC3, KLRC4, KLRC4-KLRK1, KLRD1, KLRF1, KLRF2, KLRG1, KLRG2, KLRK1, KMO, KMT2A, KMT2B, KMT2C,
KMT2D, KMT2E, KMT5A, KMT5B, KMT5C, KNCN, KNDC1, KNL1, KNOP1, KNSTRN, KNTC1, KPLCE, KPNA1, KPNA2, KPNA3, KPNA4, KPNA5, KPNA6, KPNA7, KPNB1, KPRP, KPTN, KRABD1, KRABD2, KRABD3,
KRABD4, KRABD5, KRAS, KRCC1, KREMEN1, KREMEN2, KRI1, KRIT1, KRR1, KRT1, KRT10, KRT10-AS1, KRT12, KRT13, KRT14, KRT15, KRT16, KRT17, KRT18, KRT19, KRT2, KRT20, KRT222, KRT23, KRT27,
KRT31, KRT32, KRT33A, KRT33B, KRT34, KRT35, KRT36, KRT4, KRT5, KRT6A, KRT6B, KRT6C, KRT7, KRT71, KRT72, KRT74, KRT75, KRT78, KRT79, KRT8, KRT80, KRT81, KRT83, KRT85, KRT86,
KRT9, KRTAP1-1, KRTAP10-1, KRTAP10-10, KRTAP10-12, KRTAP10-3, KRTAP10-5, KRTAP10-6, KRTAP10-7, KRTAP10-8, KRTAP10-9, KRTAP12-1, KRTAP12-2, KRTAP12-3, KRTAP13-1, KRTAP13-2, KRTAP13-3, KRTAP15-1, KRTAP17-1, KRTAP19-1, KRTAP19-2, KRTAP19-3, KRTAP19-5, KRTAP19-7, KRTAP2-2,
KRTAP2-3, KRTAP2-4, KRTAP20-1, KRTAP20-2, KRTAP20-3, KRTAP20-4, KRTAP29-1, KRTAP3-1, KRTAP4-16, KRTAP4-3, KRTAP4-6, KRTAP4-7, KRTAP4-8, KRTAP4-9, KRTAP5-11, KRTAP5-5, KRTAP5-8, KRTAP5-9, KRTAP6-1, KRTAP6-2, KRTAP6-3, KRTAP8-1, KRTAP9-2, KRTAP9-3, KRTAP9-6,
KRTAP9-8, KRTCAP2, KRTCAP3, KRTDAP, KSR1, KSR2, KTI12, KTN1, KXD1, KY, KYAT1, KYAT3, KYNU, L1CAM, L2HGDH, L3HYPDH, L3MBTL1, L3MBTL2, L3MBTL3, L3MBTL4, LACC1, LACRT, LACTB, LACTB2, LACTBL1,
LAD1, LAG3, LAGE3, LAIR1, LAIR2, LAMA1, LAMA2, LAMA3, LAMA4, LAMA5, LAMB1, LAMB2, LAMB3, LAMB4, LAMC1, LAMC2, LAMC3, LAMP1, LAMP2, LAMP3, LAMTOR1, LAMTOR2, LAMTOR3, LAMTOR4, LAMTOR5,
LANCL1, LANCL2, LANCL3, LAP3, LAPTM4A, LAPTM4B, LAPTM5, LARGE1, LARGE2, LARP1, LARP1B, LARP4, LARP4B, LARP6, LARP7, LARS1, LARS2, LAS1L, LASP1, LASP1NB, LAT, LAT2, LATS1, LATS2, LAX1,
LAYN, LBH, LBHD1, LBP, LBR, LBX2, LCA5, LCA5L, LCAT, LCE1A, LCE1B, LCE1C, LCE1D, LCE1E, LCE2A, LCE2D, LCE3A, LCE4A, LCE6A, LCK, LCLAT1, LCMT1, LCMT2, LCN1, LCN10,
LCN12, LCN15, LCN2, LCN6, LCN8, LCN9, LCNL1, LCOR, LCORL, LCP1, LCP2, LCTL, LDAF1, LDAH, LDB1, LDB2, LDB3, LDHA, LDHAL6A, LDHAL6B, LDHB, LDHC, LDHD, LDLR, LDLRAD1,
LDLRAD2, LDLRAD3, LDLRAD4, LDLRAP1, LDOC1, LEAP2, LECT2, LEF1, LEFTY1, LEFTY2, LEKR1, LELP1, LEMD1, LEMD2, LEMD3, LENEP, LENG1, LENG8, LEO1, LEPR, LEPROT, LEPROTL1, LETM1, LETM2, LETMD1,
LFNG, LGALS1, LGALS12, LGALS2, LGALS3, LGALS3BP, LGALS4, LGALS7, LGALS8, LGALS9, LGALS9C, LGALSL, LGI1, LGI2, LGI3, LGI4, LGMN, LGR4, LGR5, LGR6, LGSN, LHB, LHCGR, LHFPL1, LHFPL2,
LHFPL3, LHFPL4, LHFPL5, LHFPL6, LHFPL7, LHPP, LHX1, LHX2, LHX4, LHX6, LHX8, LHX9, LIAS, LIAT1, LIF, LIFR, LIG1, LIG3, LIG4, LILRA1, LILRA2, LILRA4, LILRA5, LILRA6, LILRB1,
LILRB2, LILRB3, LILRB4, LILRB5, LIM2, LIMA1, LIMCH1, LIMD1, LIMD2, LIME1, LIMK1, LIMK2, LIMS1, LIMS2, LIN28A, LIN28B, LIN37, LIN52, LIN54, LIN7B, LIN7C, LIN9, LINC02693, LINC02694, LINC02898,
LINC02961, LINC03040, LINC03042, LINC03043, LINGO1, LINGO3, LINGO4, LINS1, LIPA, LIPC, LIPE, LIPF, LIPG, LIPH, LIPK, LIPM, LIPT1, LIPT2, LITAF, LITAFD, LIX1L, LLGL1, LLGL2, LLPH, LMAN1,
LMAN1L, LMAN2, LMAN2L, LMBR1, LMBR1L, LMBRD1, LMBRD2, LMCD1, LMF1, LMF2, LMLN, LMNA, LMNB1, LMNB2, LMNTD1, LMNTD2, LMO1, LMO2, LMO3, LMO4, LMO7, LMO7DN, LMOD1, LMOD2, LMOD3,
LMTK1, LMTK2, LMTK3, LMX1A, LMX1B, LNP1, LNPEP, LNPK, LNX1, LNX2, LOC100505841, LOC100509620, LOC102723971, LOC102724159, LOC102724594, LOC112694756, LOC400499, LOC402624, LOC440313, LOC441493, LOC645967, LOC730098, LONP1, LONP2, LONRF1,
LONRF2, LONRF3, LORICRIN, LOX, LOXHD1, LOXL1, LOXL2, LOXL3, LOXL4, LPAR1, LPAR2, LPAR3, LPAR5, LPAR6, LPCAT1, LPCAT2, LPCAT3, LPCAT4, LPGAT1, LPIN1, LPIN2, LPIN3, LPL, LPO, LPP,
LPXN, LRAT, LRATD1, LRATD2, LRBA, LRCH1, LRCH3, LRCH4, LRCOL1, LRFN1, LRFN2, LRFN3, LRFN4, LRFN5, LRG1, LRGUK, LRIF1, LRIG1, LRIG2, LRIG3, LRIT2, LRIT3, LRMDA, LRP1, LRP10,
LRP11, LRP12, LRP1B, LRP2, LRP2BP, LRP3, LRP4, LRP5, LRP5L, LRP6, LRP8, LRPAP1, LRPPRC, LRR1, LRRC1, LRRC10B, LRRC14, LRRC14B, LRRC15, LRRC17, LRRC19, LRRC2, LRRC20, LRRC23, LRRC24,
LRRC25, LRRC26, LRRC27, LRRC28, LRRC3, LRRC31, LRRC32, LRRC34, LRRC36, LRRC37A, LRRC37A3, LRRC37B, LRRC38, LRRC39, LRRC3B, LRRC3C, LRRC4, LRRC40, LRRC41, LRRC42, LRRC43, LRRC45, LRRC46, LRRC47, LRRC49,
LRRC4C, LRRC52, LRRC55, LRRC56, LRRC57, LRRC58, LRRC59, LRRC61, LRRC63, LRRC69, LRRC7, LRRC70, LRRC71, LRRC72, LRRC73, LRRC74B, LRRC75A, LRRC75B, LRRC8A, LRRC8B, LRRC8C, LRRC8D, LRRC8E, LRRC9, LRRCC1,
LRRD1, LRRFIP1, LRRFIP2, LRRIQ1, LRRIQ3, LRRK1, LRRK2, LRRN1, LRRN2, LRRN3, LRRN4, LRRTM2, LRRTM3, LRRTM4, LRSAM1, LRTM1, LRTM2, LRTOMT, LRWD1, LSAMP, LSG1, LSM1, LSM10, LSM11, LSM12,
LSM14A, LSM14B, LSM2, LSM3, LSM4, LSM5, LSM6, LSM7, LSM8, LSMEM1, LSMEM2, LSP1, LSR, LSS, LST1, LTA, LTA4H, LTAP1, LTB, LTB4R, LTB4R2, LTBP1, LTBP2, LTBP3, LTBP4,
LTBR, LTC4S, LTF, LTK, LTN1, LTO1, LTV1, LUC7L, LUC7L2, LUC7L3, LUM, LURAP1, LURAP1L, LUZP1, LUZP6, LVRN, LXN, LY6D, LY6E, LY6G5C, LY6G6D, LY6G6E, LY6G6F, LY6H, LY6K,
LY6L, LY75, LY86, LY9, LY96, LYAR, LYG2, LYL1, LYLDT1, LYN, LYNX1, LYNX1-SLURP2, LYPD1, LYPD2, LYPD3, LYPD4, LYPD5, LYPD6, LYPD6B, LYPLA1, LYPLA2, LYPLAL1, LYRM1, LYRM2, LYRM4,
LYRM7, LYRM9, LYSET, LYSMD1, LYSMD2, LYSMD3, LYSMD4, LYST, LYVE1, LYZ, LYZL1, LYZL2, LYZL4, LYZL6, LZIC, LZTFL1, LZTR1, LZTS1, LZTS2, LZTS3, M1AP, M6PR, MAB21L1, MAB21L2, MAB21L3,
MAB21L4, MACC1, MACF1, MACIR, MACO1, MACROD1, MACROD2, MACROH2A1, MACROH2A2, MAD1L1, MAD2L1, MAD2L1BP, MAD2L2, MADCAM1, MADD, MAEA, MAEL, MAF, MAF1, MAFA, MAFB, MAFF, MAFG, MAFK, MAG,
MAGEA1, MAGEA11, MAGEB1, MAGEB10, MAGEB17, MAGEB2, MAGEB4, MAGEB6B, MAGEC3, MAGED1, MAGED2, MAGEF1, MAGEH1, MAGI1, MAGI2, MAGI3, MAGIX, MAGOH, MAGOHB, MAGT1, MAIP1, MAJIN, MAK, MAK16, MAL,
MAL2, MALL, MALRD1, MALSU1, MALT1, MAMDC2, MAMDC4, MAML1, MAML2, MAML3, MAMLD1, MAMSTR, MAN1A1, MAN1A2, MAN1B1, MAN1C1, MAN2A1, MAN2A2, MAN2B1, MAN2B2, MAN2C1, MANBA, MANBAL, MANEA, MANEAL,
MANF, MANSC1, MANSC4, MAOA, MAOB, MAP10, MAP1A, MAP1B, MAP1LC3A, MAP1LC3B, MAP1LC3B2, MAP1S, MAP2, MAP2K1, MAP2K2, MAP2K3, MAP2K4, MAP2K5, MAP2K6, MAP2K7, MAP3K1, MAP3K10, MAP3K11, MAP3K12, MAP3K13,
MAP3K14, MAP3K15, MAP3K19, MAP3K2, MAP3K20, MAP3K21, MAP3K3, MAP3K4, MAP3K5, MAP3K6, MAP3K7, MAP3K7CL, MAP3K8, MAP3K9, MAP4, MAP4K1, MAP4K2, MAP4K3, MAP4K4, MAP4K5, MAP6, MAP6D1, MAP7, MAP7D1, MAP7D2,
MAP7D3, MAP9, MAPDA, MAPK1, MAPK10, MAPK11, MAPK12, MAPK13, MAPK14, MAPK15, MAPK1IP1L, MAPK3, MAPK4, MAPK6, MAPK7, MAPK8, MAPK8IP1, MAPK8IP2, MAPK8IP3, MAPK9, MAPKAP1, MAPKAPK2, MAPKAPK3, MAPKAPK5, MAPKBP1,
MAPRE1, MAPRE2, MAPRE3, MAPT, MARCHF1, MARCHF10, MARCHF2, MARCHF3, MARCHF4, MARCHF5, MARCHF6, MARCHF7, MARCHF8, MARCHF9, MARCKS, MARCKSL1, MARCO, MARCOL, MARF1, MARK1, MARK2, MARK3, MARK4, MARS1, MARS2,
MARVELD1, MARVELD2, MARVELD3, MAS1, MASP1, MASP2, MAST1, MAST2, MAST3, MAST4, MASTL, MAT1A, MAT2A, MAT2B, MATCAP1, MATCAP2, MATK, MATN1, MATN2, MATN3, MATN4, MATR3, MAU2, MAVS, MAX,
MAZ, MB, MB21D2, MBD1, MBD2, MBD3, MBD3L1, MBD4, MBD5, MBD6, MBIP, MBL2, MBLAC1, MBLAC2, MBNL1, MBNL2, MBNL3, MBOAT1, MBOAT2, MBOAT4, MBOAT7, MBP, MBTD1, MBTPS1, MBTPS2,
MC1R, MC3R, MC5R, MCAM, MCAT, MCC, MCCC1, MCCC2, MCCD1, MCEE, MCEMP1, MCF2L, MCF2L2, MCFD2, MCHR1, MCHR2, MCIDAS, MCL1, MCM10, MCM2, MCM3, MCM3AP, MCM4, MCM5, MCM6,
MCM7, MCM8, MCM9, MCMBP, MCMDC2, MCOLN1, MCOLN2, MCOLN3, MCPH1, MCRIP1, MCRIP2, MCRS1, MCTP1, MCTP2, MCTS1, MCU, MCUB, MCUR1, MDC1, MDFI, MDFIC, MDGA1, MDGA2, MDH1, MDH1B,
MDH2, MDK, MDM2, MDM4, MDN1, MDP1, MDS2, ME1, ME2, ME3, MEA1, MEAF6, MEAK7, MECOM, MECP2, MECR, MED1, MED10, MED11, MED12, MED12L, MED13, MED13L, MED14, MED15,
MED16, MED17, MED18, MED19, MED20, MED21, MED22, MED23, MED24, MED25, MED26, MED27, MED28, MED29, MED30, MED31, MED4, MED6, MED7, MED8, MED9, MEDAG, MEF2A, MEF2B, MEF2C,
MEF2D, MEFV, MEGF10, MEGF11, MEGF6, MEGF8, MEGF9, MEI1, MEIG1, MEIKIN, MEIOB, MEIOC, MEIOSIN, MEIS1, MEIS2, MEIS3, MELK, MELTF, MEMO1, MEN1, MEOX1, MEOX2, MEPCE, MEPE, MERTK,
MESD, MESP1, MEST, MET, METAP1, METAP1D, METAP2, METRN, METRNL, METTL1, METTL13, METTL14, METTL15, METTL16, METTL17, METTL18, METTL21A, METTL22, METTL23, METTL25, METTL25B, METTL26, METTL27, METTL2A, METTL2B,
METTL3, METTL4, METTL5, METTL6, METTL8, METTL9, MEX3A, MEX3B, MEX3C, MEX3D, MFAP1, MFAP2, MFAP3, MFAP3L, MFAP4, MFAP5, MFF, MFGE8, MFHAS1, MFN1, MFN2, MFNG, MFRP, MFSD1, MFSD11,
MFSD12, MFSD2A, MFSD2B, MFSD6, MFSD6L, MFSD8, MGA, MGAM, MGAM2, MGAT1, MGAT2, MGAT3, MGAT4A, MGAT4B, MGAT4C, MGAT5, MGAT5B, MGLL, MGME1, MGMT, MGP, MGRN1, MGST1, MGST2, MGST3,
MIA, MIA2, MIA3, MIB1, MIB2, MICA, MICAL1, MICAL2, MICAL3, MICALL1, MICALL2, MICB, MICOS10, MICOS10-NBL1, MICOS13, MICU1, MICU2, MICU3, MID1, MID1IP1, MID2, MIDEAS, MIDN, MIEF1, MIEF2,
MIEN1, MIER1, MIER2, MIER3, MIF, MIF4GD, MIGA1, MIGA2, MIIP, MILR1, MIMS1, MIMS2, MINAR1, MINDY1, MINDY2, MINDY3, MINDY4, MINDY4B, MINK1, MINPP1, MIOS, MIOX, MIP, MIPEP, MIPOL1,
MIR1915HG, MIR9-1HG, MIS12, MIS18A, MIS18BP1, MISFA, MISO1, MISP, MISP3, MITD1, MITF, MIX23, MIXL1, MKI67, MKKS, MKLN1, MKNK1, MKNK2, MKRN1, MKRN2, MKRN2OS, MKRN3, MKS1, MKX, MLANA,
MLC1, MLEC, MLF1, MLF2, MLH1, MLH3, MLIP, MLKL, MLLT1, MLLT10, MLLT11, MLLT3, MLLT6, MLPH, MLST8, MLX, MLXIP, MLXIPL, MLYCD, MMAA, MMAB, MMACHC, MMADHC, MMD, MME,
MMEL1, MMGT1, MMP1, MMP10, MMP11, MMP12, MMP13, MMP14, MMP15, MMP16, MMP17, MMP19, MMP2, MMP20, MMP23B, MMP24, MMP24OS, MMP25, MMP26, MMP27, MMP28, MMP3, MMP7, MMP8, MMP9,
MMRN1, MMRN2, MMS19, MMS22L, MMUT, MN1, MNAT1, MND1, MNDA, MNMIP1, MNS1, MNT, MNX1, MOAP1, MOB1A, MOB1B, MOB2, MOB3A, MOB3B, MOB3C, MOB4, MOBP, MOCOS, MOCS1, MOCS2,
MOCS3, MOG, MOGAT1, MOGAT2, MOGAT3, MOGS, MOK, MON1A, MON1B, MON2, MORC1, MORC2, MORC3, MORC4, MORF4L1, MORF4L2, MORN1, MORN2, MORN3, MORN4, MORN5, MOS, MOSMO, MOSPD1, MOSPD2,
MOSPD3, MOV10, MOV10L1, MOXD1, MPC1, MPC1L, MPC2, MPDU1, MPDZ, MPEG1, MPG, MPHOSPH10, MPHOSPH6, MPHOSPH8, MPHOSPH9, MPI, MPIG6B, MPL, MPLKIP, MPND, MPO, MPP1, MPP2, MPP3, MPP4,
MPP7, MPPE1, MPPED2, MPRIP, MPST, MPV17, MPV17L, MPV17L2, MPZ, MPZL1, MPZL2, MPZL3, MR1, MRAP, MRAP2, MRAS, MRC2, MRE11, MREG, MRFAP1, MRFAP1L1, MRGBP, MRGPRD, MRGPRE, MRGPRF,
MRGPRG, MRGPRX2, MRGPRX3, MRI1, MRLN, MRM1, MRM2, MRM3, MRNIP, MRO, MROH1, MROH2A, MROH2B, MROH5, MROH6, MROH7, MROH8, MROH9, MRPL1, MRPL10, MRPL11, MRPL12, MRPL13, MRPL14, MRPL15,
MRPL16, MRPL17, MRPL18, MRPL19, MRPL2, MRPL20, MRPL21, MRPL22, MRPL24, MRPL27, MRPL28, MRPL3, MRPL30, MRPL32, MRPL33, MRPL34, MRPL35, MRPL36, MRPL37, MRPL38, MRPL39, MRPL4, MRPL40, MRPL41, MRPL42,
MRPL43, MRPL44, MRPL45, MRPL46, MRPL47, MRPL48, MRPL49, MRPL50, MRPL51, MRPL52, MRPL53, MRPL54, MRPL55, MRPL57, MRPL58, MRPL9, MRPS10, MRPS11, MRPS12, MRPS14, MRPS15, MRPS16, MRPS17, MRPS18A, MRPS18B,
MRPS18C, MRPS2, MRPS21, MRPS22, MRPS23, MRPS24, MRPS25, MRPS26, MRPS27, MRPS28, MRPS30, MRPS31, MRPS33, MRPS34, MRPS35, MRPS5, MRPS6, MRPS7, MRPS9, MRRF, MRS2, MRTFA, MRTFB, MRTO4, MS4A1,
MS4A10, MS4A13, MS4A14, MS4A15, MS4A18, MS4A3, MS4A4A, MS4A4E, MS4A5, MS4A6A, MS4A6E, MS4A7, MS4A8, MSANTD1, MSANTD2, MSANTD3, MSANTD4, MSC, MSGN1, MSH2, MSH3, MSH4, MSH5, MSH6, MSI1,
MSI2, MSL1, MSL2, MSL3, MSLN, MSMB, MSMO1, MSMP, MSN, MSR1, MSRA, MSRB1, MSRB2, MSRB3, MSS51, MST1, MST1R, MSTO1, MSX1, MT-ATP6, MT-ATP8, MT-CO1, MT-CO2, MT-CO3, MT-CYB,
MT-ND1, MT-ND2, MT-ND3, MT-ND4, MT-ND4L, MT-ND5, MT-ND6, MT1A, MT1B, MT1E, MT1F, MT1G, MT1H, MT1HL1, MT1M, MT1X, MT2A, MT3, MTA1, MTA2, MTA3, MTAP, MTARC1, MTARC2, MTBP,
MTCH1, MTCH2, MTCL1, MTCL2, MTCL3, MTCP1, MTDH, MTERF1, MTERF2, MTERF3, MTERF4, MTF1, MTF2, MTFMT, MTFP1, MTFR1, MTFR1L, MTFR2, MTG1, MTG2, MTHFD1, MTHFD1L, MTHFD2, MTHFD2L, MTHFR,
MTHFS, MTHFSD, MTIF2, MTIF3, MTLN, MTM1, MTMR1, MTMR10, MTMR11, MTMR12, MTMR14, MTMR2, MTMR3, MTMR4, MTMR7, MTMR9, MTNAP1, MTNR1A, MTNR1B, MTO1, MTOR, MTPAP, MTPN, MTR, MTRES1,
MTREX, MTRF1, MTRF1L, MTRFR, MTRNR2L1, MTRNR2L3, MTRNR2L5, MTRNR2L8, MTRR, MTSS1, MTSS2, MTTP, MTURN, MTUS1, MTUS2, MTX1, MTX2, MTX3, MUC1, MUC12, MUC13, MUC15, MUC16, MUC17, MUC19,
MUC2, MUC20, MUC21, MUC22, MUC3A, MUC4, MUC5AC, MUC5B, MUC6, MUCL1, MUCL3, MUL1, MUS81, MUSK, MUSTN1, MUTYH, MVB12A, MVB12B, MVD, MVK, MVP, MX1, MX2, MXD1, MXD3,
MXD4, MXI1, MXRA7, MXRA8, MYADM, MYADML2, MYB, MYBBP1A, MYBL1, MYBL2, MYBPC1, MYBPC2, MYBPH, MYBPHL, MYC, MYCBP, MYCBP2, MYCBPAP, MYCL, MYCN, MYCT1, MYD88, MYDGF, MYEF2, MYEOV,
MYG1, MYH1, MYH10, MYH11, MYH14, MYH15, MYH2, MYH3, MYH6, MYH7, MYH7B, MYH9, MYL1, MYL10, MYL11, MYL12A, MYL12B, MYL2, MYL3, MYL4, MYL5, MYL6, MYL6B, MYL7, MYL9,
MYLIP, MYLK, MYLK2, MYLK3, MYMK, MYMX, MYNN, MYO10, MYO15A, MYO15B, MYO16, MYO18A, MYO18B, MYO19, MYO1A, MYO1B, MYO1C, MYO1D, MYO1E, MYO1F, MYO1G, MYO1H, MYO3A, MYO3B, MYO5A,
MYO5B, MYO5C, MYO6, MYO7A, MYO7B, MYO9A, MYO9B, MYOC, MYOCD, MYOCOS, MYOF, MYOG, MYOM1, MYOM2, MYOM3, MYORG, MYOT, MYOZ1, MYOZ2, MYOZ3, MYPN, MYPOP, MYRF, MYRFL, MYRIP,
MYSM1, MYT1, MYT1L, MYZAP, MZB1, MZF1, MZT1, MZT2A, MZT2B, N4BP1, N4BP2, N4BP2L1, N4BP2L2, N4BP3, NAA10, NAA11, NAA15, NAA16, NAA20, NAA25, NAA30, NAA35, NAA38, NAA40, NAA50,
NAA60, NAA80, NAAA, NAALAD2, NAALADL1, NAALADL2, NAB1, NAB2, NABP1, NABP2, NACA, NACA2, NACAD, NACC1, NACC2, NADK, NADK2, NADSYN1, NAE1, NAF1, NAGA, NAGK, NAGLU, NAGPA, NAGS,
NAIF1, NAIP, NALCN, NALF1, NAMPT, NANOGP8, NANOS1, NANOS2, NANOS3, NANP, NANS, NAP1L1, NAP1L3, NAP1L4, NAP1L6P, NAPA, NAPB, NAPEPLD, NAPG, NAPRT, NAPSA, NARF, NARS1, NARS2, NASP,
NAT1, NAT10, NAT14, NAT16, NAT2, NAT8, NAT9, NATD1, NAV1, NAV2, NAV3, NAXD, NAXE, NBAS, NBDY, NBEA, NBEAL1, NBEAL2, NBL1, NBN, NBPF1, NBPF11, NBPF12, NBPF14, NBPF15,
NBPF19, NBPF26, NBPF3, NBPF9, NBR1, NCALD, NCAM1, NCAM2, NCAN, NCAPD2, NCAPD3, NCAPG, NCAPG2, NCAPH, NCAPH2, NCBP1, NCBP2, NCBP2AS2, NCBP2L, NCBP3, NCCRP1, NCDN, NCEH1, NCF2, NCF4,
NCK1, NCK2, NCKAP1, NCKAP1L, NCKAP5, NCKAP5L, NCKIPSD, NCLN, NCMAP, NCOA1, NCOA2, NCOA3, NCOA4, NCOA5, NCOA6, NCOA7, NCOR1, NCOR2, NCR1, NCR2, NCR3, NCR3LG1, NCS1, NCSTN, NDC1,
NDC80, NDE1, NDEL1, NDFIP1, NDFIP2, NDN, NDNF, NDOR1, NDP, NDRG1, NDRG2, NDRG3, NDRG4, NDST1, NDST2, NDUFA1, NDUFA10, NDUFA11, NDUFA12, NDUFA13, NDUFA2, NDUFA3, NDUFA5, NDUFA6, NDUFA7,
NDUFA8, NDUFA9, NDUFAB1, NDUFAF1, NDUFAF2, NDUFAF3, NDUFAF4, NDUFAF5, NDUFAF6, NDUFAF7, NDUFAF8, NDUFB1, NDUFB10, NDUFB11, NDUFB2, NDUFB3, NDUFB4, NDUFB5, NDUFB6, NDUFB7, NDUFB8, NDUFB9, NDUFC1, NDUFC2, NDUFC2-KCTD14,
NDUFS1, NDUFS2, NDUFS3, NDUFS4, NDUFS5, NDUFS6, NDUFS7, NDUFS8, NDUFV1, NDUFV2, NDUFV3, NEB, NEBL, NECAB1, NECAB2, NECAB3, NECAP1, NECAP2, NECTIN1, NECTIN2, NECTIN3, NECTIN4, NEDD1, NEDD4, NEDD4L,
NEDD8, NEDD8-MDP1, NEDD9, NEFL, NEFM, NEGR1, NEIL1, NEIL2, NEIL3, NEK1, NEK10, NEK11, NEK2, NEK3, NEK4, NEK5, NEK6, NEK7, NEK8, NEK9, NELFA, NELFB, NELFCD, NELFE, NELL1,
NELL2, NEMF, NEMP1, NEMP2, NENF, NEO1, NES, NET1, NETO1, NETO2, NEU1, NEU3, NEU4, NEURL1, NEURL1B, NEURL2, NEURL3, NEURL4, NEUROG1, NEUROG2, NEUROG3, NEXMIF, NEXN, NF1, NF2,
NFAM1, NFASC, NFAT5, NFATC1, NFATC2, NFATC2IP, NFATC3, NFATC4, NFE2, NFE2L1, NFE2L2, NFE2L3, NFIA, NFIB, NFIC, NFIL3, NFIX, NFKB1, NFKB2, NFKBIA, NFKBIB, NFKBID, NFKBIE, NFKBIL1, NFKBIZ,
NFRKB, NFS1, NFU1, NFX1, NFXL1, NFYA, NFYB, NFYC, NGB, NGDN, NGEF, NGF, NGFR, NGLY1, NGRN, NHEJ1, NHERF1, NHERF2, NHERF4, NHLH2, NHLRC1, NHLRC2, NHLRC3, NHLRC4, NHP2,
NHS, NHSL1, NHSL2, NHSL3, NIBAN1, NIBAN2, NIBAN3, NICN1, NICOL1, NID1, NID2, NIF3L1, NIFK, NIM1K, NIN, NINJ1, NINJ2, NINL, NIP7, NIPA1, NIPA2, NIPAL1, NIPAL2, NIPAL3, NIPAL4,
NIPBL, NIPSNAP1, NIPSNAP2, NIPSNAP3A, NIPSNAP3B, NISCH, NIT1, NIT2, NKAIN1, NKAIN2, NKAIN3, NKAIN4, NKAP, NKAPD1, NKAPL, NKD1, NKD2, NKG7, NKIRAS1, NKIRAS2, NKPD1, NKRF, NKTR, NKX1-2, NKX2-1,
NKX2-2, NKX2-3, NKX2-4, NKX2-5, NKX2-6, NKX3-1, NKX3-2, NKX6-1, NKX6-2, NKX6-3, NLE1, NLGN1, NLGN2, NLGN3, NLGN4X, NLGN4Y, NLK, NLN, NLRC3, NLRC4, NLRC5, NLRP1, NLRP11, NLRP12, NLRP14,
NLRP2, NLRP3, NLRP4, NLRP5, NLRP6, NLRP7, NLRP8, NLRX1, NMB, NMBR, NMD3, NME1, NME2, NME3, NME4, NME5, NME6, NME7, NME9, NMI, NMNAT1, NMNAT2, NMNAT3, NMRAL1, NMRK1,
NMRK2, NMT1, NMT2, NMU, NMUR1, NNAT, NNMT, NNT, NOA1, NOAZFP, NOB1, NOC2L, NOC3L, NOC4L, NOCT, NOD1, NOD2, NODAL, NOG, NOL10, NOL11, NOL12, NOL3, NOL4, NOL4L,
NOL6, NOL7, NOL8, NOL9, NOLC1, NOM1, NOMO1, NOMO2, NOMO3, NONO, NOP10, NOP14, NOP16, NOP2, NOP53, NOP56, NOP58, NOP9, NOPCHAP1, NOS1, NOS1AP, NOS2, NOS3, NOSIP, NOSTRIN,
NOTCH1, NOTCH2, NOTCH2NLA, NOTCH3, NOTCH4, NOTO, NOTUM, NOVA1, NOVA2, NOX1, NOX3, NOX4, NOX5, NOXA1, NOXO1, NPAP1, NPAS1, NPAS2, NPAS3, NPAS4, NPAT, NPB, NPC1, NPC1L1, NPC2,
NPDC1, NPEPL1, NPEPPS, NPFF, NPFFR1, NPHP1, NPHP3, NPHP4, NPHS1, NPIPB2, NPIPB8, NPL, NPLOC4, NPM1, NPM2, NPM3, NPNT, NPPB, NPPC, NPR1, NPR2, NPR3, NPRL2, NPRL3, NPTN,
NPTX1, NPTX2, NPTXR, NPVF, NPW, NPY, NPY1R, NPY5R, NQO1, NQO2, NR0B1, NR0B2, NR1D1, NR1D2, NR1H2, NR1H3, NR1H4, NR1I2, NR1I3, NR2C1, NR2C2, NR2C2AP, NR2E1, NR2E3, NR2F1,
NR2F2, NR2F6, NR3C1, NR3C2, NR4A1, NR4A2, NR4A3, NR5A1, NR5A2, NR6A1, NRAP, NRARP, NRAS, NRBF2, NRBP1, NRBP2, NRCAM, NRDC, NRDE2, NREP, NRF1, NRG1, NRG2, NRG3, NRG4,
NRGN, NRIP1, NRIP2, NRIP3, NRL, NRM, NRN1, NRN1L, NRP1, NRP2, NRROS, NRSN1, NRSN2, NRTN, NRXN1, NRXN2, NRXN3, NSA2, NSD1, NSD2, NSD3, NSDHL, NSF, NSFL1C, NSG1,
NSG2, NSL1, NSMAF, NSMCE1, NSMCE2, NSMCE3, NSMCE4A, NSMF, NSRP1, NSUN2, NSUN3, NSUN4, NSUN5, NSUN6, NSUN7, NT5C, NT5C1A, NT5C1B, NT5C2, NT5C3A, NT5C3B, NT5DC1, NT5DC2, NT5DC3, NT5DC4,
NT5E, NT5M, NTAN1, NTAQ1, NTF3, NTHL1, NTM, NTMT1, NTMT2, NTN1, NTN3, NTN4, NTNG1, NTNG2, NTPCR, NTRK1, NTRK2, NTRK3, NTSR1, NTSR2, NUAK1, NUAK2, NUB1, NUBP1, NUBP2,
NUBPL, NUCB1, NUCB2, NUCKS1, NUCLEOLIN, NUDC, NUDCD1, NUDCD2, NUDCD3, NUDT1, NUDT10, NUDT11, NUDT12, NUDT13, NUDT14, NUDT15, NUDT16, NUDT16L1, NUDT17, NUDT18, NUDT19, NUDT2, NUDT21, NUDT22, NUDT3,
NUDT4, NUDT4B, NUDT5, NUDT6, NUDT7, NUDT8, NUDT9, NUF2, NUFIP1, NUFIP2, NUGGC, NUMA1, NUMB, NUMBL, NUP107, NUP133, NUP153, NUP155, NUP160, NUP188, NUP205, NUP210, NUP210L, NUP214, NUP35,
NUP37, NUP42, NUP43, NUP50, NUP54, NUP58, NUP62, NUP62CL, NUP85, NUP88, NUP93, NUP98, NUPR1, NUS1, NUSAP1, NUTF2, NUTM1, NVL, NWD1, NXF1, NXF3, NXF5, NXN, NXNL2, NXPE1,
NXPE2, NXPE3, NXPH1, NXPH2, NXPH3, NXPH4, NXT1, NXT2, NYAP1, NYAP2, NYNRIN, NYX, OAF, OARD1, OAS1, OAS2, OAS3, OASL, OAT, OAZ1, OAZ2, OAZ3, OBI1, OBP2B, OBSCN,
OBSCN-AS1, OBSL1, OCA2, OCC1, OCEL1, OCIAD1, OCIAD2, OCLM, OCLN, OCM, OCM2, OCRL, OCSTAMP, ODAD1, ODAD2, ODAD3, ODAD4, ODAM, ODAPH, ODC1, ODF1, ODF2, ODF2L, ODF4, ODR4,
OFCC1, OFD1, OGA, OGDH, OGDHL, OGFOD1, OGFOD2, OGFOD3, OGFR, OGFRL1, OGG1, OGN, OGT, OIP5, OIT3, OLA1, OLAH, OLFM1, OLFM2, OLFM3, OLFM4, OLFML1, OLFML2A, OLFML2B, OLFML3,
OLIG1, OLIG3, OLR1, OMA1, OMD, OMG, OMP, ONECUT1, ONECUT2, OOEP, OOSP3, OPA1, OPA3, OPALIN, OPCML, OPHN1, OPLAH, OPN1LW, OPN1SW, OPN3, OPN5, OPRK1, OPRL1, OPRM1, OPTC,
OPTN, OR10A3, OR10A6, OR10A7, OR10AD1, OR10D3, OR10J3, OR10P1, OR10R2, OR10S1, OR10X1, OR10Z1, OR12D2, OR13A1, OR13C2, OR13C3, OR13C8, OR13C9, OR13G1, OR13J1, OR14A2, OR1E1, OR1E2, OR1L6, OR1Q1,
OR2A14, OR2AP1, OR2AT4, OR2B2, OR2B3, OR2D2, OR2F2, OR2G3, OR2H1, OR2J1, OR2L5, OR2L8, OR2S2, OR2T10, OR2T11, OR2T33, OR2V1, OR2V2, OR3A1, OR4B1, OR4C13, OR4D10, OR4D11, OR4D6, OR4D9,
OR4E1, OR4E2, OR4K17, OR4K5, OR4N2, OR4S1, OR51A7, OR51B5, OR51D1, OR51E1, OR51E2, OR51F2, OR51G2, OR51I2, OR51M1, OR51S1, OR51T1, OR52B2, OR52E4, OR52E5, OR52I1, OR52J3, OR52K1, OR52K2, OR52M1,
OR52N2, OR52R1, OR52W1, OR52Z1, OR56A3, OR56A5, OR56B1, OR5B12, OR5BS1, OR5F1, OR5K1, OR5M1, OR5M10, OR5M3, OR5M9, OR5P3, OR5T3, OR5W2, OR6C3, OR6C6, OR6C68, OR6C74, OR6J1, OR6K3, OR6N1,
OR6N2, OR6P1, OR6Q1, OR6T1, OR7A17, OR7A5, OR7C1, OR7D2, OR7D4, OR7G3, OR8B12, OR8D1, OR8G5, OR8H2, OR8J3, OR8K3, OR8S1, OR9A4, OR9G1, OR9Q1, ORAI1, ORAI2, ORAI3, ORC1, ORC2,
ORC3, ORC4, ORC5, ORC6, ORM1, ORMDL1, ORMDL2, ORMDL3, OS9, OSBP, OSBP2, OSBPL10, OSBPL11, OSBPL1A, OSBPL2, OSBPL3, OSBPL5, OSBPL6, OSBPL7, OSBPL8, OSBPL9, OSCAR, OSCP1, OSER1, OSGEP,
OSGEPL1, OSGIN1, OSGIN2, OSM, OSMR, OSR2, OST4, OSTC, OSTF1, OSTM1, OTOA, OTOF, OTOG, OTOGL, OTOP1, OTOP2, OTOP3, OTOR, OTOS, OTP, OTUB1, OTUB2, OTUD1, OTUD3, OTUD4,
OTUD5, OTUD6A, OTUD6B, OTUD7A, OTUD7B, OTULIN, OTULINL, OTX1, OTX2, OVCA2, OVCH2, OVGP1, OVOL1, OVOL2, OVOL3, OXA1L, OXCT1, OXER1, OXGR1, OXLD1, OXNAD1, OXR1, OXSM, OXSR1, OXTR,
P2RX1, P2RX2, P2RX4, P2RX5, P2RX6, P2RX7, P2RY1, P2RY10, P2RY11, P2RY12, P2RY13, P2RY14, P2RY2, P2RY4, P2RY6, P2RY8, P3H1, P3H2, P3H3, P3H4, P3R3URF, P3R3URF-PIK3R3, P4HA1, P4HA2, P4HA3,
P4HB, P4HTM, PA2G4, PAAF1, PAAT, PABIR1, PABIR2, PABIR3, PABPC1, PABPC1L, PABPC4, PABPC4L, PABPC5, PABPN1, PACC1, PACRG, PACRGL, PACS1, PACS2, PACSIN1, PACSIN2, PACSIN3, PADI1, PADI2, PADI4,
PAEP, PAF1, PAFAH1B1, PAFAH1B2, PAFAH1B3, PAFAH2, PAG1, PAGE1, PAGE2, PAGE2B, PAGE3, PAGR1, PAH, PAICS, PAIP1, PAIP2, PAIP2B, PAK1, PAK1IP1, PAK2, PAK4, PAK6, PALB2, PALD1, PALLD,
PALM, PALM2AKAP2, PALM3, PALMD, PALS1, PALS2, PAM, PAM16, PAMR1, PAN2, PAN3, PANK1, PANK2, PANK3, PANK4, PANO1, PANX1, PANX2, PAOX, PAPLN, PAPOLA, PAPOLG, PAPPA, PAPPA2, PAPSS1,
PAPSS2, PAQR3, PAQR4, PAQR5, PAQR6, PAQR7, PAQR8, PAQR9, PARD3, PARD3B, PARD6A, PARD6B, PARD6G, PARG, PARK7, PARL, PARM1, PARN, PARP1, PARP10, PARP11, PARP12, PARP14, PARP15, PARP16,
PARP2, PARP3, PARP4, PARP6, PARP8, PARP9, PARPBP, PARS2, PARVA, PARVB, PARVG, PASD1, PASK, PATE4, PATJ, PATL1, PATL2, PATZ1, PAWR, PAX2, PAX3, PAX4, PAX5, PAX6, PAX8,
PAX9, PAXBP1, PAXIP1, PAXX, PBDC1, PBK, PBLD, PBOV1, PBRM1, PBX1, PBX2, PBX3, PBX4, PBXIP1, PC, PCARE, PCBD1, PCBD2, PCBP1, PCBP2, PCBP3, PCBP4, PCCA, PCCB, PCDH1,
PCDH10, PCDH12, PCDH15, PCDH17, PCDH18, PCDH19, PCDH7, PCDH8, PCDH9, PCDHA10, PCDHA11, PCDHA3, PCDHA4, PCDHA7, PCDHAC1, PCDHB10, PCDHB11, PCDHB14, PCDHB15, PCDHB16, PCDHB2, PCDHB3, PCDHB4, PCDHB7, PCDHB8,
PCDHB9, PCDHGA1, PCDHGA10, PCDHGA11, PCDHGA12, PCDHGA2, PCDHGA3, PCDHGA4, PCDHGA5, PCDHGA7, PCDHGA8, PCDHGB1, PCDHGB2, PCDHGB4, PCDHGB5, PCDHGB6, PCDHGB7, PCDHGC3, PCDHGC4, PCED1A, PCED1B, PCF11, PCGF1, PCGF2, PCGF3,
PCGF5, PCGF6, PCID2, PCIF1, PCK1, PCK2, PCLAF, PCLO, PCM1, PCMT1, PCMTD1, PCMTD2, PCNA, PCNP, PCNT, PCNX1, PCNX2, PCNX3, PCNX4, PCOLCE, PCOLCE2, PCP2, PCP4, PCP4L1, PCSK1,
PCSK2, PCSK4, PCSK5, PCSK6, PCSK7, PCSK9, PCTP, PCYOX1, PCYOX1L, PCYT1A, PCYT1B, PCYT2, PDAP1, PDC, PDCD1, PDCD10, PDCD11, PDCD1LG2, PDCD2, PDCD2L, PDCD4, PDCD5, PDCD6, PDCD6IP, PDCD7,
PDCL, PDCL2, PDCL3, PDE10A, PDE11A, PDE12, PDE1A, PDE1B, PDE1C, PDE2A, PDE3A, PDE3B, PDE4A, PDE4B, PDE4C, PDE4D, PDE4DIP, PDE5A, PDE6B, PDE6D, PDE6G, PDE6H, PDE7A, PDE7B, PDE8A,
PDE8B, PDE9A, PDF, PDGFA, PDGFB, PDGFC, PDGFD, PDGFRA, PDGFRB, PDHA1, PDHA2, PDHB, PDHX, PDIA2, PDIA3, PDIA4, PDIA5, PDIA6, PDIK1L, PDILT, PDK1, PDK2, PDK3, PDK4, PDLIM1,
PDLIM2, PDLIM3, PDLIM4, PDLIM5, PDLIM7, PDP1, PDP2, PDPK1, PDPR, PDRG1, PDS5A, PDS5B, PDSS1, PDSS2, PDX1, PDXDC1, PDXK, PDXP, PDZD11, PDZD2, PDZD4, PDZD7, PDZD8, PDZD9, PDZK1

Transcription factor: RELA (RELA proto-oncogene, NF-kB subunit)
